Organism: Xenopus tropicalis
Source: Alliance of Genome Resources disease annotations
Evidence codes: IEA electronic annotation

Associated genes (1):
- gmppb (GDP-mannose pyrophosphorylase B): implicated via orthology, IEA based on GMPPB (Hsa)

Disease: autosomal recessive limb-girdle muscular dystrophy type 2T
An autosomal recessive limb-girdle muscular dystrophy that has material basis in homozygous or compound heterozygous mutation in the GMPPB gene encoding the beta subunit of GDP-mannose pyrophosphorylase on chromosome 3p21.
Identifier: DOID:0110294
Synonyms: LGMD2T; MDDGC14; muscular dystrophy-dystroglycanopathy (limb-girdle) type C14; muscular dystrophy-dystroglycanopathy limb-girdle GMPPB-related; muscular dystrophy limb-girdle type 2T
Parent terms: is a autosomal recessive limb-girdle muscular dystrophy
